Organism: Macaca mulatta
Source: Gene Ontology annotations
Aspect: cellular component
Evidence codes: IEA electronic annotation; ISS sequence or structural similarity

Genes annotated directly (1):
- PRRC2A (proline rich coiled-coil 2A): located in, IEA; ISS

Genes annotated directly: located in, IEA (9):
CLOCK MAEL PIWIL1 DDX25 EIF4E TDRD5 TDRD7 TDRD1 PIWIL2

GO term: chromatoid body
A ribonucleoprotein complex found in the cytoplasm of male germ cells, composed of exceedingly thin filaments that are consolidated into a compact mass or into dense strands of varying thickness that branch to form an irregular network. Contains mRNAs, miRNAs, and protein components involved in miRNA processing (such as Argonaute proteins and the endonuclease Dicer) and in RNA decay (such as the decapping enzyme DCP1a and GW182).
Identifier: GO:0033391
Parent terms: is a cytoplasmic ribonucleoprotein granule
